Synaptic term: presynaptic actin cytoskeleton
Species: Homo sapiens
Database: SynGO expert annotations, shown on human orthologs
Identifier: GO:0099143
Parent terms: under presynaptic cytoskeleton

Genes annotated directly (2):
- ACTG1 (actin gamma 1): (Intact tissue, Antibody, Electron Microscopy) PMID 9875357
- FAM107A (family with sequence similarity 107 member A): (Cultured neurons, Antibody, Confocal, Electron Microscopy) PMID 21969592
